Organism: Gallus gallus
Source: Gene Ontology annotations
Aspect: biological process
Evidence codes: IEA electronic annotation

Genes annotated directly: involved in, IEA (4):
- ORMDL1 (ORMDL sphingolipid biosynthesis regulator 1)
- ORMDL2 (ORMDL sphingolipid biosynthesis regulator 2)
- ORMDL3 (ORMDL sphingolipid biosynthesis regulator 3)
- SAMD8 (sterile alpha motif domain containing 8)

Further genes annotated to more specific terms (2):
ENPP7, GLTP

GO term: regulation of ceramide biosynthetic process
Any process that modulates the frequency, rate or extent of a ceramide biosynthetic process.
Identifier: GO:2000303
Synonyms: regulation of ceramide anabolism; regulation of ceramide biosynthesis; regulation of ceramide formation; regulation of ceramide synthesis
Parent terms: is a regulation of sphingolipid biosynthetic process
Regulates: regulates ceramide biosynthetic process
Child terms with annotated genes: regulation of glucosylceramide biosynthetic process (1); positive regulation of ceramide biosynthetic process (1)
